# Smooth Muscle Cell Dysfunction in Pulmonary Hypertension

Organism: Homo sapiens
Source: Enrichr library Elsevier Pathway Collection
Set type: genes taking part in a curated pathway
Resource: http://www.transgene.ru/disease-pathways/

Genes (88):
ACTA2, BCL2, BRAF, CACNA1C, CCN2, CCND1, CDKN1A, CDKN1B, CFL1, CNN1, CYBB, DLL1, DLL3, DLL4, EDN1, EDNRA, EDNRB, EGF, EGFR, EGR1, ELANE, ELK1, GAB1, GATA4, GNA11,
GNAI3, GNAQ, GRB2, HES5, HIF1A, HTR1B, HTR2A, HTR2B, IGF1, IGF1R, IRS1, ITPR1, ITPR2, JAG1, JAG2, KCNA5, KCNB1, LIMK1, LIMK2, MAOA, MAP2K1, MAP2K2, MAPK1, MAPK3, MMP2,
MMP9, MRTFA, MRTFB, MYL12B, MYLK, MYOCD, NFATC3, NOTCH3, NOX4, PDE5A, PDGFA, PDGFB, PDGFRA, PDGFRB, PDPK1, PLCB1, PLCG1, PPP1R14A, PTGIR, RAC1, RAF1, RASGRF1, RASGRP1, RBPJ, RHOA,
ROCK1, RYR3, S100A4, SHC1, SLC6A4, SOS1, SRF, TAGLN, TNC, TRPC1, TRPC3, TRPC6, XDH
